OMIM Gene-Disease Associations
Organism: Homo sapiens
Source: Harmonizome
Disease- or phenotype-causing gene mutations for heritable human diseases or phenotypes curated from biomedical publications

IS1 (scoliosis, idiopathic 1)
MAT1A (methionine adenosyltransferase deficiency, autosomal recessive)
NR2F2 (congenital heart defects, multiple types, 4)
MVK (porokeratosis 3, disseminated superficial actinic)
B3GALNT1 ([blood group, globoside system])
MRX14 (mental retardation, x-linked 14)
AXIN2 (oligodontia-colorectal cancer syndrome)
IHPS2 (pyloric stenosis, infantile hypertrophic, 2)
LHCGR (leydig cell adenoma, somatic, with precocious puberty)
TSC2 (lymphangioleiomyomatosis, somatic)
CRELD1 ({atrioventricular septal defect, susceptibility to, 2})
ANGPTL3 (hypobetalipoproteinemia, familial, 2)
ADAMTS2 (ehlers-danlos syndrome, type viic)
FA2H (spastic paraplegia 35, autosomal recessive)
SCN5A (long qt syndrome-3)
SMS (mental retardation, x-linked, snyder-robinson type)
GLRB (hyperekplexia 2, autosomal recessive)
FBXL4 (mitochondrial dna depletion syndrome 13 (encephalomyopathic type))
TBC1D24 (deafness, autosomal dominant 65)
MRT19 (mental retardation, autosomal recessive 19)
HMSN5 (hereditary motor and sensory neuropathy v)
GBA1 ({parkinson disease, late-onset, susceptibility to})
NLRP1 ({vitiligo-associated multiple autoimmune disease susceptibility 1})
AP4E1 (spastic paraplegia 51, autosomal recessive)
RPS14 (macrocytic anemia, refractory, due to 5q deletion, somatic)
MYO7A (deafness, autosomal recessive 2)
LGV1 ([longevity 1])
DEL2P12P11.2 (chromosome 2p12-p11.2 deletion syndrome)
PHOX2B (central hypoventilation syndrome, congenital, with or without hirschsprung disease)
HJV (hemochromatosis, type 2a)
